ZNF703 (zinc finger protein 703)
Homo sapiens, ChEA3 tissue library, ovary

Content: genes co-expressed with the factor in samples of this tissue

Co-expressed genes (300):
FOXP4, VASN, TMEM132E, NRXN2, TSC2, DNAAF5, TTYH3, FOXD4, LRRTM1, NOTCH3, LRRC4B, FLRT1, ROR2, INTS1, C1QL4, PCDH8, GLIS2, GRK1, ALX4, AP000344.4, RTN4R, ARX, MAPK8IP3, TNRC18, B4GALNT4,
ZNF786, MAFIP, GPRC5B, ARMC5, WDR24, PTPN23, CHTF18, TELO2, CD248, LLGL1, TCF7L1, NAA60, SCN5A, AL034550.1, MXRA5Y, RPTOR, ZBTB12, HS6ST1P1, TCEA2, NTN3, CCDC78, DVL3, CCDC71, FOXD4L1, MAG,
CMTM5, LRPAP1, ZNF423, KCNC1, WDR6, FOXO3B, RAB11B, C1QTNF4, ARHGEF17, ZNF618, SSPOP, SCARF2, PDZD4, TRIL, RP11-697E2.12, RP13-395E19.2, SPSB3, PKD1P1, RP11-49P4.7, PCDHB18P, ALK, DIO3, RP11-496I2.7, PRKAR1B, FAM171A2,
GLI2, SEMA3G, RP11-1212A22.1, IRF2BPL, MEX3A, POLR2A, SLIT1, WDR86, PCDHA2, E4F1, PDK2, SNHG33, HSPB6, RAB40C, VWF, XAB2, RBMXL3, VWFP1, CLIP3, TPBGL, KCNH2, GPR20, FZD2, CPNE6, RAX2,
WFS1, ZNF648, PRRT4, CHRNA1, AC005336.5, CASKIN1, HCFC1, CENPVL3, ZNF425, ZBTB45P1, ADRA1D, TRAPPC5, EFEMP2, UNKL, PKD1P6, KRABD3, JMJD4, ADAMTS10, KCP, RP11-736N17.11, RP11-335E8.1, GDF5, RHBDL1, MATN4, PYY,
PHETA1, RTL8C, SLC7A8, PIGQ, ISYNA1, ZNF282, HOXD11, PAX2, AC012358.4, KCNJ12, ZNF598, TCF3, MGRN1, ZIC4, TSPAN32, MED12, CASKIN2, AC009336.19, VAX2, BCAN, TLE5, PFN3, SLC60A1, CYP26B1, ST8SIA2,
RNF26, PTPRS, ASPNAT, BCL9L, CRAMP1, PCGF2, AC007389.1, NOTCH1, RUSF1, WDR90, ZSCAN25, RP1-137F1.3, NT5DC2, RPL5P7, SEMA4C, NEURL4, LDB1, GARS1P1, FBN3, PCDHB12, PPY2P, PNMA8B, TECPR2, NPHP4, IFT140,
NHLRC4, CPXM1, GPSM1, ELOF1, PCDHA1, MLST8, KDM4B, BRAT1, ZNF212, GTPBP6, GAS1, FUS, BRD4, SEPTIN5, CLCN7, FGFR1, CHRNG, SLC13A4, SLC18A3, DPYSL4, OAF, TSSK2, DTX1, NCOR2, KCNG3,
CSPG4P10, MIB2, CRB2, BRF1, TBL3, CREBBP, CHERP, CTNNA2, EHMT2, ATP13A1, AC009517.2, TMEM132A, VN1R25P, POM121C, WNT9A, CSPG4P11, PCNX3, MED16, CGB1, POU6F2, RFX1, NR5A1, IGLL1, ZNF205, PREX1,
CCNF, BAIAP3, RP11-460E7.8, SMO, SCAP, ADGRB2, FAM181A, BRI3P1, GRM4, LHX1, GOLGA2P8, ALKBH4, ENHO, TBKBP1, TMEM39B, ELOA3P, ATN1, TGFB3, BTBD17, NELFB, PLXNA2, TRIM46, MAP1S, CEP170B, OR7E31P,
ESPNL, CTBP2P8, DNASE1L2, EBLN1, NTHL1, ATP2B3, SV2B, FGF17, CPNE1, ZNF687, KCND3, AC079112.1, EPHB4, SAMD11, TIMM29, ULK1, RP11-496I2.4, SOX21, PLXND1, CIZ1, TBL2, CD276, LIMS2, PCDHA7, ABHD16B,
GPR137, SGSH, GPR45, RP4-800G7.2, PCDHB6, UBALD1, WIZ, ARHGEF40, GPR162, DUSP9, KCNF1, CDC5L, FGFRL1, DOC2B, USH1G, FAM43A, AC092162.2, SNX21, TMEM108, ERF, FAAP100, RCOR2, AC112497.1, AHDC1, PGAP3
